regulation of actin cytoskeleton organization
Macaca mulatta, Gene Ontology annotations

Any process that modulates the frequency, rate or extent of the formation, arrangement of constituent parts, or disassembly of cytoskeletal structures comprising actin filaments and their associated proteins.

Identifier: GO:0032956
Synonyms: regulation of actin cytoskeleton organisation
Parent terms: is a regulation of actin filament-based process; is a regulation of cytoskeleton organization
Regulates: regulates actin cytoskeleton organization
Child terms with annotated genes: regulation of actin filament length (114); regulation of actomyosin structure organization (67); regulation of actin filament organization (190)
Aspect: biological process
Evidence codes: IBA biological aspect of ancestor; IEA electronic annotation

Genes annotated directly (1):
- MLST8 (MTOR associated protein, LST8 homolog): involved in, IEA; IBA

Genes annotated directly: involved in, IBA (27):
FNBP1L, A0A5F8A3D7, ARHGAP44, RHOG, RHOBTB2, ARHGEF26, SIGLEC15, RAC3, ARAP1, FAM107A, ARHGAP17, NAA20, ARAP2, RND1, ARHGEF19, PAK1, FNBP1, RND3, TRIP10, ARAP3, RHOBTB1, RHOF, NGEF, RAC2, RAC1,
ARHGEF16, RND2

Genes annotated directly: involved in, IEA (46):
- ABL1 (ABL proto-oncogene 1, non-receptor tyrosine kinase)
- ARHGAP18 (Rho GTPase activating protein 18)
- ARHGAP35 (Rho GTPase activating protein 35)
- BAIAP2 (BAR/IMD domain containing adaptor protein 2)
- BAIAP2L1 (BAR/IMD domain containing adaptor protein 2 like 1)
- BST1 (bone marrow stromal cell antigen 1)
- CAPN10 (calpain 10)
- CCDC88A (coiled-coil domain containing 88A)
- CDC42 (cell division cycle 42)
- CDK10 (cyclin dependent kinase 10)
- CDK5R1 (cyclin dependent kinase 5 regulatory subunit 1)
- CORO1A (coronin 1A)
- CRK (CRK proto-oncogene, adaptor protein)
- CSF1R (colony stimulating factor 1 receptor)
- DAAM2 (dishevelled associated activator of morphogenesis 2)
- DIXDC1 (DIX domain containing 1)
- DMTN (dematin actin binding protein)
- EPHA3 (EPH receptor A3)
- ESAM (endothelial cell adhesion molecule)
- F11R (F11 receptor)
- FSCN1 (fascin actin-bundling protein 1)
- GPM6B (glycoprotein M6B)
- HCK (HCK proto-oncogene, Src family tyrosine kinase)
- HIP1R (huntingtin interacting protein 1 related)
- HRAS (HRas proto-oncogene, GTPase)
- HRG (histidine rich glycoprotein)
- IQGAP1 (IQ motif containing GTPase activating protein 1)
- IQGAP2 (IQ motif containing GTPase activating protein 2)
- ITGB3 (integrin subunit beta 3)
- MTOR (mechanistic target of rapamycin kinase)
- ODAM (odontogenic, ameloblast associated)
- PDGFRB (platelet derived growth factor receptor beta)
- PEAK3 (PEAK family member 3)
- PRKCD (protein kinase C delta)
- PRKCE (protein kinase C epsilon)
- PTK2B (protein tyrosine kinase 2 beta)
- RALA (RAS like proto-oncogene A)
- RAPGEF3 (Rap guanine nucleotide exchange factor 3)
- RHOA (ras homolog family member A)
- RICTOR (RPTOR independent companion of MTOR complex 2)
- SMIM22 (small integral membrane protein 22)
- TAOK2 (TAO kinase 2)
- TESK1 (testis associated actin remodelling kinase 1)
- TGFB2 (transforming growth factor beta 2)
- TLR9 (toll like receptor 9)
- TRPM2 (transient receptor potential cation channel subfamily M member 2)

Genes annotated directly: involved in, IBA; IEA (7):
ROCK1, EFNA5, ROCK2, SH3BP1, RHOD, ARHGEF15, ARHGEF5

Further genes annotated to more specific terms (175):
ITGB1, ARPC5L, SCIN, SSH2, CAV3, CYRIA, NCKAP1, SORBS3, FER, CAPZA2, CTNNA2, TWF2, ARHGEF18, FLII, PFN3, AP1AR, WASF3, AVIL, OMA1, SYNPO2L, PROX1, CERS5, TTN, CTTN, LIMCH1,
XIRP2, TMOD2, NCK2, PFN2, INPP5K, DBN1, NF2, CAPZB, BAIAP2L2, SYNPO2, ADD2, ADD3, ACTN2, COTL1, NAA80, F2RL1, ASB2, WASF2, CYRIB, PAK2, VIL1, HAX1, FERMT2, LMOD3, C15orf38,
NCK1, FHOD1, PIK3R1, MYADM, FHOD3, ARHGAP28, HCLS1, WHAMM, ECT2, CRACD, GSN, PFN1, SSH1, FCHSD1, UBE2D4, NDST1, LOC114672186, MYOC, PPM1F, RGCC, MTSS1, SWAP70, CIT, EPS8, CCL21,
MYO3B, NCKAP1L, CDC42EP1, CFL2, KANK2, CCN2, CYFIP2, CCL11, CSF3, CAPZA3, CAPG, ARF6, WNT4, PPM1E, CLASP2, ABITRAM, GBA2, ARFIP1, DNAI3, CDC42EP4, PLEKHG2, ARPC5, SNX9, APOA1, TMOD1,
EDN1, GPR65, LMOD2, CLASP1, ARHGEF10L, CDC42EP3, A0A1D5Q2E8, FCHSD2, EPHA1, CGNL1, LOC720791, HIP1, TWF1, PLEK, CX3CL1, BRK1, ADD1, PYCARD, MTPN, C9orf72, CARMIL1, CARMIL3, CYFIP1, CORO1B, WAS,
ARHGEF10, RAB40B, PHLDB2, PIK3CA, DLC1, ARFIP2, KANK3, TGFBR1, PLEKHH2, AP3S2, CARMIL2, CCL26, RHPN1, VASP, NRP1, SLIT2, ACTG1, RHPN2, KANK4, ARFGEF1, PRKN, ARPIN, LIMK1, TMOD4, SSH3,
ARHGAP6, ARHGAP40, WDR1, PICK1, RASA1, BMP10, BAG4, MYO3A, TMOD3, WASF1, SH3PXD2B, C7H15orf62, LOC695267, LATS1, TGFB3, WASHC5, TSC1, EVL, PAK3, CAPZA1, ASAP3, VILL, SERPINF2, KANK1, LMOD1
